GO term: isoursodeoxycholate 7-beta-dehydrogenase (NAD+) activity
Species: Macaca mulatta
Database: Gene Ontology annotations
Description: Catalysis of the reaction: 3-beta,7-beta-dihydroxy-5-beta-cholan-24-oate + NAD+ = 3-beta-hydroxy-7-oxo-5-beta-cholan-24-oate + H+ + NADH.
Identifier: GO:0106282
Parent terms: is a steroid dehydrogenase activity, acting on the CH-OH group of donors, NAD or NADP as acceptor
Aspect: molecular function
Evidence codes: IEA electronic annotation

Genes annotated directly (1):
- HSD17B10 (hydroxysteroid 17-beta dehydrogenase 10): enables, IEA
